# PATZ1

Organism: Homo sapiens
Source: miEAA, NPInter mature

microRNAs (25):
hsa-miR-1307-3p hsa-miR-3202 hsa-miR-4259 hsa-miR-96-3p hsa-miR-3147 hsa-miR-568 hsa-miR-296-3p hsa-miR-1197 hsa-miR-942-5p hsa-miR-516b-3p hsa-miR-639 hsa-miR-1321 hsa-miR-149-3p hsa-miR-1271-5p hsa-miR-25-3p hsa-miR-432-3p hsa-miR-1256 hsa-miR-4329 hsa-miR-100-5p hsa-miR-424-3p hsa-miR-516a-3p hsa-miR-3201 hsa-miR-143-3p hsa-miR-218-1-3p hsa-miR-3187-3p
